Phenotype: abnormal mammary gland epithelium morphology
Species: Mus musculus
Database: Mouse Genome Informatics, Mammalian Phenotype annotations of single-gene genotypes
Description: any structural anomaly of the mammary gland epithelium which is normally enveloped by a basement membrane, embedded into fatty connective tissue stroma, and organized as a bilayer, with an inner luminal layer of secretory epithelial cells, and an outer basal layer; each cell layer expresses specific molecular markers; luminal epithelial cells are characterized by the expression of the receptors for systemic hormones, i.e. estrogens, progesterone and prolactin, whereas basal cells (aka myoepithelial cells) express smooth muscle contractile proteins; in functionally differentiated mammary gland, during lactation, luminal cells produce milk, whereas myoepithelial cells are contractile and serve for milk expulsion
Identifier: MP:0009504
Parent terms: is a abnormal mammary gland morphology
Child terms with annotated genes: abnormal mammary gland duct morphology (62); abnormal mammary gland myoepithelium morphology (2); abnormal mammary gland luminal epithelium morphology (5)

Genes whose perturbation gives this phenotype (20):
- Brca1 (breast cancer 1, early onset): Brca1<tm4Cxd>/Brca1<tm4Cxd> PMID:16943438
- Cav1 (caveolin 1, caveolae protein): Cav1<tm1Mls>/Cav1<tm1Mls> PMID:12368209
- Cdkn2c (cyclin dependent kinase inhibitor 2C): Cdkn2c<tm1Bbd>/Cdkn2c<tm1Bbd> PMID:10880462
- Cebpd (CCAAT/enhancer binding protein delta): Cebpd<tm1Pfj>/Cebpd<tm1Pfj> PMID:12626772
- Chuk (conserved helix-loop-helix ubiquitous kinase): Chuk<tm2Mka>/Chuk<tm2Mka> PMID:11747812
- Dgat1 (diacylglycerol O-acyltransferase 1): Dgat1<tm1Far>/Dgat1<tm1Far> PMID:15163627
- Erbb3 (erb-b2 receptor tyrosine kinase 3): Erbb3<tm1.1(ERBB3)Mul>/Erbb3<tm1.1(ERBB3)Mul> PMID:22665265
- Esr2 (estrogen receptor 2 (beta)): Esr2<tm1Unc>/Esr2<tm1Unc> PMID:12438700
- Foxb1 (forkhead box B1): Foxb1<tm1Lby>/Foxb1<tm1Lby> PMID:11170346
- Gpat4 (glycerol-3-phosphate acyltransferase 4): Gpat4<Gt(DTM030)Byg>/Gpat4<Gt(DTM030)Byg> PMID:16449762
- Med1 (mediator complex subunit 1): Med1<tm2Rgr>/Med1<tm2Rgr> PMID:20351249
- Mir193b (microRNA 193b): Mir193b<tm1.2Mam>/Mir193b<tm1.2Mam> PMID:25236432
- Mrtfa (myocardin related transcription factor A): Mrtfa<tm1Swm>/Mrtfa<tm1Swm> PMID:16847333
- Mybl1 (Myb proto-oncogene like 1): Mybl1<tm1Epr>/Mybl1<tm1Epr> PMID:9109487
- Neat1 (nuclear paraspeckle assembly transcript 1 (non-protein coding)): Neat1<tm1.1Shna>/Neat1<tm1.1Shna> PMID:25316907
- Pgr (progesterone receptor): Pgr<tm2Omc>/Pgr<tm2Omc> PMID:12897242; Pgr<tm1Bwo>/Pgr<tm1Bwo> PMID:14667968
- Sfn (stratifin): Sfn<tm1Mul>/Sfn<tm1Mul> PMID:20439433
- Skil (SKI-like proto-oncogene): Skil<tm2Spw>/Skil<tm2Spw> PMID:22833129
- Slc30a2 (solute carrier family 30 (zinc transporter), member 2): Slc30a2<tm1Kgna>/Slc30a2<tm1Kgna> PMID:25851903
- Stat6 (signal transducer and activator of transcription 6): Stat6<tm1Gru>/Stat6<tm1Gru> PMID:22588720

Further genes annotated to more specific terms (54):
Cbl, Slit2, Hras, Net1, Akt1, Areg, Rb1, Lep, Bcl2l11, Cdh3, Brca2, Adam17, Kiss1r, Ddr1, Bhlha15, Ncoa3, Mir31, Edar, Hprt1, Ttc9, Gal, Robo1, Foxa1, Etv4, Tnfaip3,
Nme1, Gsn, Csf1, Tgfb1i1, Gja1, Cebpb, B4galt1, Lif, Mirc19, Igfbp7, Mtdh, Fgf10, Id2, Rln1, Becn1, Prl, Sirt1, Mfge8, Esr1, Cited1, Cuzd1, Gt(ROSA)26Sor, Stat5a, Itga2, Ahr,
Phb1, Frmd3, Olfm1, Kdm5b
